Organism: Homo sapiens
Source: Enrichr library PFOCR Pathways 2023
Set type: genes read from a pathway figure of a published paper
Resource: https://pfocr.wikipathways.org/

Genes (13):
CD4, IL6, IRF3, IRF7, IRF9, JAK1, MVP, MYD88, STAT1, STAT2, TLR3, TLR7, TLR8

Set: PMC7830660 F1
Study: PMC7830660
